# OFLOXACIN

Organism: Homo sapiens
Source: DGIdb

Targets (12):
- ABCC1 (ATP binding cassette subfamily C member 1 (ABCC1 blood group)): NCI
- TAS2R9 (taste 2 receptor member 9): agonist; GuideToPharmacology
- HSD17B10 (hydroxysteroid 17-beta dehydrogenase 10): DTC
- CYP2C9 (cytochrome P450 family 2 subfamily C member 9): DTC
- CYP2D6 (cytochrome P450 family 2 subfamily D member 6 (gene/pseudogene)): DTC
- IL1B (interleukin 1 beta): NCI
- GSR (glutathione-disulfide reductase): NCI
- CYP3A4 (cytochrome P450 family 3 subfamily A member 4): DTC
- CYP2C19 (cytochrome P450 family 2 subfamily C member 19): DTC
- CYP1A2 (cytochrome P450 family 1 subfamily A member 2): DTC
- G6PD (glucose-6-phosphate dehydrogenase): PharmGKB
- IL2 (interleukin 2): NCI
